Cakut
Homo sapiens, DisGeNET, all sources

UMLS: C1968949
Class: Disease or Syndrome

Score 0.3 or more (13):
LIFR, CHD1L, BMP4, TBX6, CHRNA3, PBX1, TRAP1, TBC1D1, SRGAP1, BMP7, SIX2, VPS33B, ZNG1A

Score 0.1 to 0.3 (3):
- NRIP1 (nuclear receptor interacting protein 1)
- EMC1 (ER membrane protein complex subunit 1)
- EMC1-AS1 (EMC1 antisense RNA 1)

Score below 0.1, mostly text-mined (56):
- HNF1B (HNF1 homeobox B)
- AGTR2 (angiotensin II receptor type 2)
- ROBO2 (roundabout guidance receptor 2)
- REN (renin)
- GDNF (glial cell derived neurotrophic factor)
- PAX2 (paired box 2)
- VUR (Vesicoureteral reflux)
- ACE (angiotensin I converting enzyme)
- RET (ret proto-oncogene)
- SLIT2 (slit guidance ligand 2)
- FOXP1 (forkhead box P1)
- GEN1 (GEN1 structure-specific endonuclease)
- B2M (beta-2-microglobulin)
- CLCNKB (chloride voltage-gated channel Kb)
- COL2A1 (collagen type II alpha 1 chain)
- COL4A1 (collagen type IV alpha 1 chain)
- COL11A1 (collagen type XI alpha 1 chain)
- DYRK1A (dual specificity tyrosine phosphorylation regulated kinase 1A)
- EGF (epidermal growth factor)
- FOXF1 (forkhead box F1)
- FOXC1 (forkhead box C1)
- GATA2 (GATA binding protein 2)
- HOXA11 (homeobox A11)
- HOXD11 (homeobox D11)
- IL10 (interleukin 10)
- ITGA3 (integrin subunit alpha 3)
- SMAD4 (SMAD family member 4)
- MMP1 (matrix metallopeptidase 1)
- MMP3 (matrix metallopeptidase 3)
- MMP8 (matrix metallopeptidase 8)
- MYL4 (myosin light chain 4)
- PIK3CA (phosphatidylinositol-4,5-bisphosphate 3-kinase catalytic subunit alpha)
- PIK3CB (phosphatidylinositol-4,5-bisphosphate 3-kinase catalytic subunit beta)
- PIK3CD (phosphatidylinositol-4,5-bisphosphate 3-kinase catalytic subunit delta)
- PIK3CG (phosphatidylinositol-4,5-bisphosphate 3-kinase catalytic subunit gamma)
- CCL2 (C-C motif chemokine ligand 2)
- SIX1 (SIX homeobox 1)
- SOX11 (SRY-box transcription factor 11)
- UPK1B (uroplakin 1B)
- RAPGEF5 (Rap guanine nucleotide exchange factor 5)
- ATP6AP2 (ATPase H+ transporting accessory protein 2)
- SPRY1 (sprouty RTK signaling antagonist 1)
- MLXIP (MLX interacting protein)
- NPHP3 (nephrocystin 3)
- MYLIP (myosin regulatory light chain interacting protein)
- DGCR8 (DGCR8 microprocessor complex subunit)
- SOX17 (SRY-box transcription factor 17)
- GREB1L (GREB1 like retinoic acid receptor coactivator)
- FREM1 (FRAS1 related extracellular matrix 1)
- MARCHF8 (membrane associated ring-CH-type finger 8)
- VWA2 (von Willebrand factor A domain containing 2)
- MIR144 (microRNA 144)
- MIR183 (microRNA 183)
- MIR200A (microRNA 200a)
- MIR375 (microRNA 375)
- PGR-AS1 (PGR antisense RNA 1)
